# acetylcholine receptor activity (GO:0015464)

Organism: Mus musculus
Source: miEAA, GO Annotations indirect mature

microRNAs (76):
mmu-miR-155-5p mmu-miR-148b-3p mmu-miR-148a-3p mmu-miR-7b-5p mmu-miR-344c-3p mmu-miR-105 mmu-miR-3089-5p mmu-miR-1971 mmu-miR-3470b mmu-miR-466q mmu-miR-301a-3p mmu-miR-301b-3p mmu-miR-122-5p mmu-miR-19b-3p mmu-miR-302d-3p mmu-miR-295-3p mmu-miR-669c-3p mmu-miR-3473c mmu-miR-466f-3p mmu-miR-3106-5p mmu-miR-324-3p mmu-miR-466k mmu-miR-130b-3p mmu-miR-466m-5p mmu-miR-467f
mmu-miR-684 mmu-miR-466l-5p mmu-miR-672-3p mmu-miR-878-5p mmu-miR-466i-3p mmu-miR-493-3p mmu-miR-546 mmu-miR-466h-5p mmu-miR-329-3p mmu-miR-194-5p mmu-miR-3067-5p mmu-miR-294-3p mmu-miR-466e-5p mmu-miR-302a-3p mmu-miR-710 mmu-miR-150-5p mmu-miR-139-5p mmu-miR-3475-3p mmu-miR-1927 mmu-miR-669m-5p mmu-miR-125b-2-3p mmu-miR-466i-5p mmu-miR-466p-5p mmu-miR-876-3p mmu-miR-140-5p
mmu-miR-5114 mmu-miR-130a-3p mmu-miR-1958 mmu-miR-5133 mmu-miR-19a-3p mmu-miR-152-3p mmu-miR-1187 mmu-miR-3471 mmu-miR-509-5p mmu-miR-5127 mmu-miR-128-3p mmu-miR-466d-5p mmu-miR-291a-3p mmu-miR-1981-5p mmu-miR-24-3p mmu-miR-3961 mmu-miR-3087-3p mmu-miR-3110-5p mmu-miR-466n-5p mmu-miR-302b-3p mmu-miR-466j mmu-miR-145a-5p mmu-miR-5125 mmu-miR-344-3p mmu-miR-466a-5p
mmu-miR-362-3p
